Organism: Homo sapiens
Source: ChEA3 tissue library, skin
Content: genes co-expressed with the factor in samples of this tissue

Co-expressed genes (300):
SSTR2, ZNF713, GIMAP2, ZBTB25, RPLP0P2, XKR4, BTNL9, ZNG1E, FAM221A, LRRC74B, RAB21, SMIM14, CSNK1A1, RYR3, USHBP1, NPFFR1, ZNF891, PLEKHD1, SAG, PDE4C, LRRC69, ZNF774, ZC3H8, ZKSCAN3, ZNG1C,
RP5-1000K24.2, NEK5, SLC28A2, TNRC6B, KCNA7, HCAR1, ZNF154, CA5A, MOBP, PTGES3L, ARF6, C1orf56, TCF23, RP11-15G8.1, MORN3, PHC3, ABHD18, SLC36A2, MOGAT3, PLEKHA3, ZBTB8B, ZNF345, COL28A1, MANSC1, FCAR,
MYT1L, PER2, ZFP14, TOGARAM2, TRAPPC2, MPIG6B, GLIPR1L2, TRIM73, TCF4, ETFBKMT, ZNF383, WHAMM, GABPB2, PCDHB11, CDH7, KLB, NCMAP, APOOL, GSG1, NFIA, KCNMB1, UBE2B, CRX, FAM204A, SPIB,
ZNF556, NLRP12, TMEM144, RAB33B, TMBIM4, SCRG1, KMT2E, SLC60A1, CTB-134H23.3, RPS6KA5, ZNF99, AC073065.3, TPTE2P2, CEP43, KIR3DX1, ZNF557, RP11-229P13.2, SRGAP2B, ZNF570, EIF4E, VWC2, ZNF385C, ZNF382, F2RL3, FRRS1L,
L3MBTL4, C5AR2, OR7D2, NACA4P, UNC13C, TLCD2, RP11-307A17.2, CYP3A43, SPAG16, CDKL5, PCDHGA8, RPS6KA6, MYCBPAP, BCL2L15, AEBP2, TVP23C, SCN3B, CRPPA, SIGLEC10, NKAP, ACSL6, CCL28, TMEM213, ZNF662, SLC26A8,
NUGGC, ALDH6A1, EXOSC6, SAR1B, TBL1XR1, SGSM1, HOOK3, NACA3P, PDE6A, ZNF785, RP11-354K4.1, RHBG, CTC-281F24.3, ZNF665, CLNK, SLC5A5, PIAS2, ZNF829, TMEM191C, COX20, WDR31, AS3MT, ATP1A4, HAMP, RFFL,
ACKR2, EBF1, CFAP74, ZNF506, BCL2L14, AK7, ACBD7, CACNA1D, OLA1P3, C9orf85, ZNF527, CD300LG, TRA2A, RP11-169L17.3, HYCC2, AP4S1, SLC25A16, PTBP2, CCDC30, CTD-2287O16.1, CCDC198, PPP1R12A, WTAP, PTCHD1, AGBL4,
PPP5D1P, SLC11A1, BBIP1, DACT3, AC016712.1, AKAP5, AP006285.1, AP006285.2, CTD-2521M24.4, AK9, NIBAN3, FFAR2, ZBTB8A, SLC29A4, CCDC27, GP2, FAM227A, CFAP221, KBTBD12, SCIMP, RUFY2, ZNF554, MAN1C1, AICDA, CDC20B,
KIF6, HDIP1, C2orf81, DUSP19, LILRA6, IAPP, MEFV, CCL16, ZNG1F, LASP1NB, STK31, STRC, CNR2, ARID4A, SENP7, TMEM78, TM2D3, LYRM7, USP8, AC156455.2, LNPK, LRRC2, RP11-58E21.1, CATSPERG, PCDHGA6,
LAIR1, ZNF677, CNDP1, ZBTB20, CEP63, ZNF599, PPP1CB, GPR83, CYP1A2, ZNF540, FHIT, ARID4B, RP11-586D19.1, SMIM31, SPATA6L, TM2D1, ZNF793, XKR9, CEACAM22P, POU5F1B, GALR1, TOB1, CNKSR3, YAF2, EFNA5,
OR51E2, AC074141.3, CDC42SE2, CDH17, SHE, RP11-153M7.3, KLRK1, LILRA2, NUDT19, AC110926.4, CCNB3P1, TMEM41B, TSPYL1, R3HDM2, RHEX, CHRNA7, FBXL20, RP11-693N9.2, LRRC25, MTFMT, ZNF169, CLK4, HSD17B13, LUZP2, ZNF660,
GIMAP1, LCLAT1, RBM20, IRF2BP2, FER1L5, TCEANC, HIF3A, LGI1, CRYBB2P1, ONECUT3, BMS1P1, SLC25A45, LRRD1, BTBD7P1, ZNF548, MAP1LC3C, ARID5B, WBP2NL, SYNPO2L, SCARF1, TULP4, RAD51C, EYS, CARF, FCRL2

Transcription factor: FOXP1 (forkhead box P1)
